Phenotype: Vestibular areflexia
Species: Homo sapiens
Database: Human Phenotype Ontology gene annotations
Description: Vestibular areflexia can be measured as the absence of the caloric nystagmus response in electronystagmography.
Identifier: HP:0008568
Parent terms: is a Abnormal vestibulo-ocular reflex

Genes with this phenotype in their diseases (4):
- CLIC5 (CLIC family member 5): autosomal recessive nonsyndromic hearing loss 103 (OMIM:616042, 2/2)
- ESPN (espin): autosomal recessive nonsyndromic hearing loss 36 (OMIM:609006)
- KARS1 (lysyl-tRNA synthetase 1): Early-onset progressive leukoencephalopathy-central nervous system calcification-deafness-visual impairment syndrome (ORPHA:3240, frequent)
- RFC1 (replication factor C subunit 1): cerebellar ataxia with neuropathy and bilateral vestibular areflexia syndrome (OMIM:614575, 30/56); Cerebellar ataxia with neuropathy and bilateral vestibular areflexia syndrome (ORPHA:504476, frequent)

Genes in whose patients this phenotype was looked for and not seen (1):
- ESPN : autosomal dominant nonsyndromic deafness 91 (OMIM:621556, 0/4)
